U12-type spliceosomal complex
Drosophila melanogaster, Gene Ontology annotations

Any spliceosomal complex that forms during the splicing of a messenger RNA primary transcript to excise an intron; the series of U12-type spliceosomal complexes is involved in the splicing of the majority of introns that contain atypical AT-AC terminal dinucleotides, as well as other non-canonical introns. The entire splice site signal, not just the terminal dinucleotides, is involved in determining which spliceosome utilizes the site.

Identifier: GO:0005689
Synonyms: minor (U12-type) spliceosomal complex; minor spliceosomal complex
Parent terms: is a spliceosomal complex
Aspect: cellular component
Evidence codes: IBA biological aspect of ancestor; IDA direct assay; IEA electronic annotation; IMP mutant phenotype; IPI physical interaction; ISS sequence or structural similarity

Genes annotated directly (10):
- CG1896 (uncharacterized protein): part of, IDA PMID:38837887
- snRNA:U12 (small nuclear RNA U12): part of, IDA PMID:15210936; IMP PMID:33154379
- CG12204 (uncharacterized protein): part of, IDA PMID:38837887
- CG31922 (uncharacterized protein): part of, IDA PMID:15210936; IDA PMID:38837887; IBA
- snRNA:U11 (small nuclear RNA U11): part of, IPI with snRNA:U12 PMID:15210936; IDA PMID:33154379
- CG34313 (uncharacterized protein): part of, IDA PMID:38837887
- CG3294 (uncharacterized protein): part of, ISS
- CG44249 (uncharacterized protein): part of, IDA PMID:33154379; IDA PMID:38837887; IBA; ISS PMID:15210936
- SmD2 (Small ribonucleoprotein particle protein SmD2): part of, IDA PMID:33154379; IEA
- snRNA:U6atac (small nuclear RNA U6atac): part of, IMP PMID:33154379

Genes annotated directly: part of, IBA (4):
LSm7 Sf3b1 Sf3b2 SNRPG
